Organism: Homo sapiens
Source: Enrichr library Rummagene signatures
Set type: gene sets mined from supplementary tables of open-access papers
Resource: https://rummagene.com/

Labelled down (158):
RPL32, MAP4K4, CDK12, RBM39, PPM1A, FKBP8, AAK1, EFTUD2, NOS1, EIF4G1, UBE2E3, RPS3A, DUSP6, RPL7L1, FARSA, IGF2BP1, RPL36, PIM1, RPL13A, PSMB2, RPL9, FGFR1, RPL14, MRPS27, EEF1B2,
NVL, BTRC, RCC2, RPL8, DHPS, ELOC, STK16, PSMD4, SLC35A2, PSMC2, LNPEP, ATG4D, DDX49, RPLP1, CARS2, HNRNPA2B1, HSPA8, CHM, HELZ, PIGK, SCAP, PPIC, ANAPC10, DUSP12, PTPN13,
EIF3L, PIAS4, TFRC, LRPPRC, PPIB, USP48, DMGDH, USP7, EIF4B, SP1, TRIM24, YKT6, PARP1, PREPL, RPL3, SMAP1, RPS18, MRPS6, RPS6KB1, USE1, RPL12, RPL13, TRIM28, ETF1, RBM47,
PTPN2, PCP2, SYNCRIP, MRPL39, RSF1, FBXL20, CDC14B, MAP2K7, GSPT1, VRK1, USP1, UBE2D3, LATS2, WIPI2, HSPA4, FKBP9, FKBP2, ZMIZ1, ULK1, DDX28, ZNF106, NAALAD2, PPP1CC, BUB1B, ALS2,
FBXO15, PEF1, MTIF3, LRRC47, SETSIP, CFL1, STK38, ALG8, RPL7, GSK3B, PUM1, HADHB, ACP1, EEF1G, EXTL3, NFATC2IP, DHDDS, PAK4, RPS24, RPS6, WIPI1, TRIB1, RNF216, NEDD4L, CDS1,
RPL36A, DNAJC2, CDC14C, URM1, TRIM39, FGFR2, TRIP12, EIF4E2, EIF4A1, PIGB, TRIM8, DPM1, PPA2, PARP2, MRPL30, LRPAP1, RBM14-RBM4, RPL18, SENP3, NEK1, SET, TTLL1, SPCS3, MAPK1, UBE2H,
CCT7, PCBP1, PPT2, RBM14, RPS7, ATG4C, FUBP3, PEX1

Set: PMC3564263-msb201265-s7.xls-Down-regulated genes-Protein Metabolism
Study: PMC3564263
